Organism: Xenopus laevis
Source: Alliance of Genome Resources disease annotations
Evidence codes: IEA electronic annotation

Associated genes (22):
- mgmt.L (O-6-methylguanine-DNA methyltransferase L homeolog): implicated via orthology, IEA based on MGMT (Hsa)
- erap1.S (endoplasmic reticulum aminopeptidase 1 S homeolog): implicated via orthology, IEA based on ERAP1 (Hsa)
- erap1.L (endoplasmic reticulum aminopeptidase 1 L homeolog): implicated via orthology, IEA based on ERAP1 (Hsa)
- fgfr3.S (fibroblast growth factor receptor 3 (achondroplasia, thanatophoric dwarfism) S homeolog): implicated via orthology, IEA based on FGFR3 (Hsa)
- tsg101.L (tumor susceptibility 101 L homeolog): implicated via orthology, IEA based on TSG101 (Hsa)
- cd9.S (CD9 protein S homeolog): marker via orthology, IEA based on CD9 (Hsa)
- fgfr3.L (fibroblast growth factor receptor 3 (achondroplasia, thanatophoric dwarfism) L homeolog): implicated via orthology, IEA based on FGFR3 (Hsa)
- ptk2.S (protein tyrosine kinase 2 S homeolog): marker via orthology, IEA based on PTK2 (Hsa)
- apex1.S (APEX nuclease (multifunctional DNA repair enzyme) 1 S homeolog): implicated via orthology, IEA based on APEX1 (Hsa)
- tap2.L (transporter 2, ATP-binding cassette, sub-family B (MDR/TAP) L homeolog): implicated via orthology, IEA based on TAP2 (Hsa)
- tk1.L (thymidine kinase 1 L homeolog): marker via orthology, IEA based on TK1 (Hsa)
- sparc.S (secreted protein, acidic, cysteine-rich (osteonectin) S homeolog): implicated via orthology, IEA based on SPARC (Hsa)
- efemp2.L (EGF containing fibulin extracellular matrix protein 2 L homeolog): marker via orthology, IEA based on EFEMP2 (Hsa)
- apex1.L (APEX nuclease (multifunctional DNA repair enzyme) 1 L homeolog): implicated via orthology, IEA based on APEX1 (Hsa)
- gstt1.L (glutathione S-transferase theta 1 L homeolog): implicated via orthology, IEA based on GSTT1 (Hsa)
- ptgs1.S (prostaglandin-endoperoxide synthase 1 S homeolog): marker via orthology, IEA based on PTGS1 (Hsa)
- bag1.L (BAG cochaperone 1 L homeolog): marker via orthology, IEA based on BAG1 (Hsa)
- sparc.L (secreted protein, acidic, cysteine-rich (osteonectin) L homeolog): implicated via orthology, IEA based on SPARC (Hsa)
- ptk2.L (protein tyrosine kinase 2 L homeolog): marker via orthology, IEA based on PTK2 (Hsa)
- gstm1.S (glutathione S-transferase mu 1 S homeolog): implicated via orthology, IEA based on GSTM1 (Hsa)
- mgmt.S (O-6-methylguanine-DNA methyltransferase S homeolog): implicated via orthology, IEA based on MGMT (Hsa)
- tsg101.S (tumor susceptibility 101 S homeolog): implicated via orthology, IEA based on TSG101 (Hsa)

Further genes annotated to more specific terms (27):
adar.S, bax.L, bax.S, birc2.L, birc2.S, brip1.L, cd82.L, cd82.S, fgf7.L, fgf7.S, fos.L, fos.S, fosl1.L, fosl1.S, foxp3.L, foxp3.S, smad3.L, smad3.S, stk11.L, stk11.S, timp2.L, timp2.S, tmbim6.L, tmbim6.S, tp53.L,
tp53.S, tymp.L

Disease: cervix carcinoma
A cervical cancer that is located in the cervix uteri or located in the cervical area and that has material basis in abnormally proliferating cells derives from epithelial cells.
Identifier: DOID:2893
Synonyms: carcinoma cervix uteri; carcinoma of cervix; carcinoma of the cervix uteri; cervical carcinoma
Parent terms: is a carcinoma; is a cervical cancer
Child terms with annotated genes: cervical adenocarcinoma (4); cervical squamous cell carcinoma (27)
